# GMP synthase activity

Organism: Canis lupus familiaris
Source: Gene Ontology annotations
Aspect: molecular function
Evidence codes: IBA biological aspect of ancestor; IEA electronic annotation

Catalysis of the reaction: ATP + XMP + NH4+ = AMP + diphosphate + GMP + 2H+.

Genes annotated directly (1):
- GMPS (guanine monophosphate synthase): enables, IEA; IBA

Identifier: GO:0003921
Parent terms: is a ligase activity, forming carbon-nitrogen bonds; part of GMP synthase (glutamine-hydrolyzing) activity
